# retinol TTD 00010558

Organism: Homo sapiens
Source: Enrichr library DSigDB
Set type: genes related to a drug: targets, kinase assay hits, perturbation signatures and literature links
Resource: http://tanlab.ucdenver.edu/DSigDB/DSigDBv1.0/

Genes (18):
- ALDH1A1 (aldehyde dehydrogenase 1 family member A1)
- AR (androgen receptor)
- CXCL8 (C-X-C motif chemokine ligand 8)
- CYP19A1 (cytochrome P450 family 19 subfamily A member 1)
- ESR1 (estrogen receptor 1)
- GRK2 (G protein-coupled receptor kinase 2)
- HSPB1 (heat shock protein family B (small) member 1)
- HTT (huntingtin)
- KCNH2 (potassium voltage-gated channel subfamily H member 2)
- MAPT (microtubule associated protein tau)
- NFE2L2 (NFE2 like bZIP transcription factor 2)
- NR1I2 (nuclear receptor subfamily 1 group I member 2)
- NR3C1 (nuclear receptor subfamily 3 group C member 1)
- PPARG (peroxisome proliferator activated receptor gamma)
- RARA (retinoic acid receptor alpha)
- RHO (rhodopsin)
- TDP1 (tyrosyl-DNA phosphodiesterase 1)
- UCHL5 (ubiquitin C-terminal hydrolase L5)
